Set: 17571080-SuppTable2a
Species: Homo sapiens
Database: Harmonizome dataset GeneSigDB Published Gene Signatures
Study: PMID:17571080
Link: http://genesigdb.org/genesigdb/signaturedetail.jsp?signatureId=17571080-SuppTable2a
Set type: PubMedID
Association: gene-PubMedID associations by PubMedID of publication reporting gene signature
Measurement: association by data aggregation

Genes (339):
ABCA3, ABCG1, ACKR3, ACSL1, ACSL3, ACTB, ACTC1, ACVR2A, ADAM12, ADGRE5, ADGRG2, ADH4, ADIRF, ADORA2A, ADORA2B, ADRB2, AGER, ALKBH1, ALX1, ANKRD46, ANKRD7, AP3B2, APOB, APOH, AQP4,
ARL4A, ARPC3, ATP6AP1, ATP6V1A, AVPR1A, BCAT1, BCL2, BDNF, BMP4, BNC1, BTG1, BTN3A3, C1orf21, C4BPB, CA1, CA2, CACNA1E, CASP1, CAV2, CBLN1, CCK, CCL18, CCL8, CCNA1, CCND3,
CCR2, CD163, CD1C, CD36, CD3G, CDC42EP2, CHI3L1, CHN2, CKB, CLEC16A, CLIC1, CNN2, COL4A5, COL6A3, CPSF1, CR2, CRIP1, CRISP2, CSNK2A2, CTBP1, CTDSPL, CTNNA2, CX3CR1, CXCL6, CXCR4,
CYCS, CYP19A1, CYP2E1, CYTH3, DAAM2, DAB2, DAZAP2, DCLK1, DDC, DDX3X, DEFA4, DMD, DUSP2, E2F5, EDDM3A, EGF, EIF1AY, EML1, EMP1, ENC1, ENDOD1, ENDOU, ENO1, EPHA1, EPYC,
ERBB4, ERI2, ESR1, ETV6, F11, FAP, FASN, FBXO21, FGB, FGFR1, FGGY, FOXJ1, FRZB, FXR2, FZD6, GALK1, GALNT3, GAPDH, GATA6, GJA4, GOLGA8A, GPM6A, GPR19, GTF2E1, GYPB,
H2BC21, H3-3B, HAL, HBE1, HCK, HMGN2, HPGDS, HPN, HS3ST1, HSD17B3, HSD17B6, IFIT1, IGFBP1, IGFBP3, IL18R1, INSL4, IPO8, IRF4, ITGA6, ITGAX, ITM2A, JAG1, JAK1, JUN, JUND,
KCNJ6, KCNN3, KCNQ3, KIAA1549L, KLK6, KRR1, KRT13, KRT75, LAD1, LAMC1, LAMC2, LAMTOR5, LAPTM4A, LAPTM5, LCN2, LEFTY2, LHFPL2, LIFR, LILRA1, LILRB1, LMO4, LRP2, LRRC17, LSM1, LUM,
LYN, MAGED2, MAMLD1, MAP1A, MAPK10, MAPK4, MAPRE1, MBL2, ME3, MEF2A, MEIS1, MEST, MET, MFAP5, MLANA, MMP12, MMP9, MPP2, MSX1, MSX2, MT1B, MT1E, MT1G, MYO1F, MYO6,
NAT1, NCAM2, NDST2, NEDD4, NELL1, NET1, NFIC, NFIX, NFKBIA, NID2, NME2, NOS2, NPC2, NR1H4, NREP, OAT, ONECUT1, OPRK1, OTUD4, P2RY14, PAM, PARG, PAX9, PBX3, PCDH1,
PCDHA9, PCLO, PDE4B, PDE4DIP, PDGFRL, PDYN, PDZD2, PHKG1, PI4K2B, PIM1, PLAU, PLCB4, PLEK, PLN, PLOD2, PMP22, PNOC, PON1, POSTN, PPIF, PPP2CA, PPY, PRDX3, PRKCD, PSEN2,
PSG2, PSG3, PSG5, PTH, PTP4A2, PTPRB, PTPRO, PTPRT, QSOX1, RAD51D, REEP2, RGS20, RGS5, RGS6, RHOA, RIPOR2, ROS1, RPL5, RPS23, RYR2, SAT1, SDC2, SELENOP, SEMA3C, SERPINB3,
SF1, SHMT2, SKAP1, SLC12A2, SLC13A3, SLC16A1, SLC17A2, SLC25A5, SLCO1A2, SLCO2A1, SMARCA1, SNCG, SNRPA1, SNRPN, SNX2, SOCS7, SPINK2, ST18, ST6GALNAC2, STK38L, STXBP1, SYNGR3, TAF1B, TAGLN2, TCF21,
TDRD9, TERF2, TF, TFAP2C, TGM2, THBS4, TIAM1, TIMP3, TM4SF4, TMEFF1, TMEM41B, TMEM50A, TNFRSF11B, TOX, TRAM1, TRH, TRIB2, TRIM38, TRIP4, TRPV6, TSC22D3, TULP2, TXNIP, TXNRD2, TYR,
VCAM1, VCAN, VEZF1, VIM, VIP, WNT5A, WRN, WSCD1, WT1, YAP1, ZCCHC14, ZFPL1, ZIC1, ZPBP
